Organism: Homo sapiens
Source: CellMarker 2.0
Tissue: Brain
Condition: Glioblastoma

Marker genes (1):
- PTPRC (protein tyrosine phosphatase receptor type C): reported as CD45; experiment (PMID 35217608)

Cell type: Leukocyte, Brain, Glioblastoma
Cell Ontology: CL:0000738
Papers: Landscape of surfaceome and endocytome in human glioma is divergent and depends on cellular spatial organization. Proceedings of the National Academy of Sciences of the United States of America 2022 (PMID 35217608)
